posterior deutocerebral neuromere
Drosophila melanogaster, Alliance of Genome Resources curated wild-type expression

Posterior domain of the deutocerebral neuromere of the embryo.

Identifier: FBbt:00001961
Synonyms: posterior deuterocerebral neuromere
Parent terms: is a multicellular structure; part of embryonic deutocerebrum

Genes expressed here (1):
- tll (tailless): (embryonic stage 15, in situ reporter) PMID:11731230; (embryonic stage 15, in situ reporter) PMID:12183376
